NCC-MPNST1-C1
Homo sapiens, Enrichr library DepMap CRISPR GeneDependency CellLines 2023

Set type: genes whose CRISPR knockout reduces the fitness of a cancer cell line
Resource: https://depmap.org/

Genes (384):
AARS2, AASDHPPT, ACACA, ACTR5, ADAT2, ADAT3, ALX3, AMBRA1, AMY2A, ANAPC13, ANKRD11, ANKRD49, ARHGAP11A, ARID2, ARMC5, ARPC2, ASH2L, ASS1, ATAD5, ATG9A, ATP13A1, ATP5MG, ATP5PO, ATRX, ATXN10,
ATXN7L3, B3GNT4, BAP1, BARD1, BICDL2, BRCA1, BRI3BP, C17orf58, C1D, C2orf68, C3orf38, C9orf78, CACYBP, CBX1, CCDC12, CCDC144A, CDC25A, CDCA3, CDK6, CENPX, CERS2, CHD8, CHMP1A, CHTF18, CHTF8,
CIAO2A, CIP2A, CIRSR, CISD3, CKS2, CLUH, CNEP1R1, CNN2, CNOT11, CNOT9, COG4, COG7, COIL, COMMD3, CRYGD, CSDE1, CTDNEP1, CUL2, CWC25, DAXX, DAZAP1, DCTN1, DDA1, DDX19A, DHX35,
DICER1, DNAJA1, DNLZ, DOLK, DSCC1, EAF1, EARS2, EEFSEC, EHMT2, EIF5AL1, ELAVL1, EMC2, EPC2, EPOP, ERAL1, ESCO2, FAAP100, FAAP20, FAAP24, FAM91A1, FANCA, FANCC, FANCD2, FANCE, FANCF,
FANCG, FANCI, FANCL, FANCM, FARS2, FASN, FBLIM1, FIS1, FOSL1, FRAT2, GANAB, GATAD2A, GCN1, GET1, GET4, GFM1, GGNBP2, GJA3, GLMN, GLRX3, GMNN, GOLGA6L6, GOLGA8M, GOLGA8N, GOLGA8R,
GPATCH1, GTF2H5, GTF3C6, HAP1, HAPSTR1, HCFC1R1, HEATR6, HEMK2, HEXIM1, HJV, HNRNPA1, HNRNPA2B1, HNRNPF, HSD17B12, HSF1, HSP90AB1, HSPA14, HUS1, ICE2, ILK, IMMT, INHBE, INTS10, INTS14, ITGAV,
ITGB3, JAZF1, JMJD6, JUN, KATNB1, KCTD10, KDM8, KDSR, KIF18B, KIF2C, KLF16, KMT2D, KPNA2, KRABD5, KRAS, KRTAP5-3, KRTAP9-6, LARS2, LASP1, LCE1B, LENG1, LGALS9, LIG1, LMNA, LMNB1,
LSM12, MANF, MAP3K7, MARCHF9, MBTPS2, MCMBP, MDC1, MECR, MED25, MED7, MEN1, METTL1, MIX23, MLX, MORC2, MPHOSPH8, MPRIP, MRE11, MRPL11, MRPL12, MRPL17, MRPL19, MRPL20, MRPL22, MRPL23,
MRPL46, MRPL47, MRPL9, MRPS18B, MRPS28, MRPS6, MSL1, MT2A, MXRA7, MYBL2, NACA2, NASP, NCKAP1, NCOA4, NDE1, NDUFA13, NDUFAF3, NFRKB, NHEJ1, NKAPD1, NME2, NOSIP, NPEPPS, NR2C2AP, NSMCE1,
NSRP1, NUP188, NUP58, NUTM2A, NXT1, OR4C46, OR4N2, OST4, OTUD5, OXSM, PABIR1, PAQR4, PARL, PARS2, PC, PCGF2, PCM1, PDCD5, PDCL, PDCL3, PDZK1, PHF12, PIK3R4, PKN2, PNISR,
PNKP, POLE3, POLE4, POLR1D, PPIH, PPP6R3, PRADC1, PRDM10, PRKRIP1, PRPF39, PRUNE1, PSMG1, PSTK, PTBP1, PTK2, PTTG1, PXN, PYM1, QRSL1, RAB7A, RANBP1, RBM10, RBM5, RBSN, RCOR2,
RELA, RNASEH2C, RNF123, RNF168, RNF31, RPP25L, RPRD1B, RSAD1, RSPH9, RTRAF, SAFB, SAP130, SCG5, SCNM1, SCYL1, SEC62, SEPHS2, SEPSECS, SETDB1, SHLD2, SHOC2, SIVA1, SLC25A26, SLC25A28, SLC25A38,
SLC35B2, SLX4, SMARCA4, SMARCAL1, SMARCC1, SMCHD1, SNAP29, SNRNP48, SOWAHC, SPAG5, SPMAP1, SPTSSA, SRRM2, SRSF9, SSR2, STAG2, SUPT3H, SVBP, TBC1D28, TDP2, TECR, TEDC1, TEDC2, TEFM, TEN1,
TERF2IP, THOC6, THRAP3, TLN1, TMCO6, TMEM165, TMEM41B, TNPO1, TPM2, TRIP6, TRIR, TRMT10C, TRMT6, TRMT61A, TRNAU1AP, TRUB2, TSEN34, TSPYL5, TUBD1, TUBE1, TUFM, TWNK, TXNRD1, UBA5, UBAP2L,
UBE2S, UBE2V1, UBIAD1, UBR5, UCHL5, USF2, USP1, USP19, UTP14A, VCL, VEZT, VPS16, VPS45, VPS4A, VPS52, VPS54, WAPL, WARS2, WDR48, WDR62, WDR73, XYLT2, YJEFN3, ZBTB7A, ZC3H3,
ZEB2, ZFC3H1, ZFX, ZNF143, ZNF236, ZNF273, ZNF511, ZNF593, ZNF687
